Organism: Homo sapiens
Source: GenCC gene-disease validity submissions

Genes (1):
- HOXA2 (homeobox A2): supportive (autosomal dominant, Orphanet) PMID:23775976

Disease: microtia
Identifier: MONDO:0010920
